# female courtship behavior

Organism: Mus musculus
Source: Gene Ontology annotations
Aspect: biological process
Evidence codes: IEA electronic annotation; IMP mutant phenotype

The behavior of a female, for the purpose of attracting a sexual partner.

Genes annotated directly (3):
- Thra (thyroid hormone receptor alpha): acts upstream of or within, IMP PMID:10769387 | involved in, IEA
- Trpc2 (transient receptor potential cation channel, subfamily C, member 2): acts upstream of or within, IMP PMID:17676034
- Thrb (thyroid hormone receptor beta): acts upstream of or within, IMP PMID:10769387 | involved in, IEA

Identifier: GO:0008050
Synonyms: female courtship behaviour
Parent terms: is a courtship behavior; is a female mating behavior
